# Pituitary Male 20-29

Organism: Homo sapiens
Source: Enrichr library GTEx Tissues V8 2023
Set type: genes expressed above or below average in a tissue or tissue sample
Resource: https://gtexportal.org/home/

Up-regulated or higher (100):
GCK, WIF1, NAALAD2, RAB3B, GH1, QSOX2, C2CD4A, RNF224, FOXO6, CFC1, C17orf107, PCSK1N, COL11A2, NLRP1, UGT2A1, CBARP, PTPRN, FAM163A, IRS4, INSM1, PHF21B, SAMD11, CCR10, GHRHR, CLDN9,
RIIAD1, CHGB, VWDE, GAGE10, REC8, C21orf58, POMC, PCDHB1, TBX19, RBKS, ZNF571, NNAT, TSHB, TRHR, P4HTM, ENPP5, ZNF667, B3GALT1, NTN5, SCG5, ARFGAP1, GHSR, SIX6, GPR173, TGFBR3L,
AVPR1B, ALK, COL22A1, RAX, GALR1, SIX3, PLD3, MSI1, HES6, C14orf39, OR13C5, TAC4, GNB3, RIMBP2, ASIC4, OR13C9, COL9A2, IGSF1, GNAS, LHB, SCG2, GPHA2, LMX1A, CHST8, ZSCAN1,
ARC, OR10G3, MAGED4B, MYO15A, IL11, RAB36, TPH2, DRD2, HTATSF1, CGA, ZNF10, VWA7, DPH1, ARHGAP36, LHX3, GPR50, FBXO16, CRHR1, CERK, BAIAP3, OTOS, CRHR2, POU1F1, NEUROD4, PRL
